# ribonucleoside diphosphate metabolic process

Organism: Danio rerio
Source: Gene Ontology annotations
Aspect: biological process
Evidence codes: IEA electronic annotation

The chemical reactions and pathways involving a ribonucleoside diphosphate, a compound consisting of a nucleobase linked to a ribose sugar esterified with diphosphate on the sugar.

Genes annotated directly (1):
- rrm1 (ribonucleotide reductase M1 polypeptide): involved in, IEA

Further genes annotated to more specific terms (32):
- adpgk2 (ADP-dependent glucokinase 2)
- ak1 (adenylate kinase 1)
- ak2 (adenylate kinase 2)
- ak3 (adenylate kinase 3)
- ak9 (adenylate kinase 9)
- aldob (aldolase, fructose-bisphosphate B)
- aldoca (aldolase, fructose-bisphosphate C, a)
- aldocb (aldolase, fructose-bisphosphate C, b)
- becn1 (beclin 1, autophagy related)
- cmpk1 (cytidine/uridine monophosphate kinase 1)
- eno1a (enolase 1a, (alpha))
- eno4 (enolase 4)
- entpd4 (ectonucleoside triphosphate diphosphohydrolase 4)
- entpd5a (ectonucleoside triphosphate diphosphohydrolase 5a)
- gapdh (glyceraldehyde-3-phosphate dehydrogenase)
- gck (glucokinase (hexokinase 4))
- gpia (glucose-6-phosphate isomerase a)
- gpib (glucose-6-phosphate isomerase b)
- guk1a (guanylate kinase 1a)
- hkdc1 (hexokinase domain containing 1)
- insra (insulin receptor a)
- nudt18 (nudix (nucleoside diphosphate linked moiety X)-type motif 18)
- pfkla (phosphofructokinase, liver a)
- pfklb (phosphofructokinase, liver b)
- pfkmb (phosphofructokinase, muscle b)
- pfkpa (phosphofructokinase, platelet a)
- pfkpb (phosphofructokinase, platelet b)
- pgam1b (phosphoglycerate mutase 1b)
- pkma (pyruvate kinase M1/2a)
- pkmb (pyruvate kinase M1/2b)
- tpi1a (triosephosphate isomerase 1a)
- tpi1b (triosephosphate isomerase 1b)

Identifier: GO:0009185
Synonyms: ribonucleoside diphosphate metabolism
Parent terms: is a nucleoside diphosphate metabolic process
Child terms with annotated genes: purine ribonucleoside diphosphate metabolic process (28); ribonucleoside diphosphate biosynthetic process (6); ribonucleoside diphosphate catabolic process (26); pyrimidine ribonucleoside diphosphate metabolic process (4)
